Organism: Escherichia coli K-12
Source: Gene Ontology annotations
Aspect: molecular function
Evidence codes: IDA direct assay; IEA electronic annotation; IMP mutant phenotype

Genes annotated directly (1):
- araB: enables, IDA PMID:11747300; IMP PMID:13829634; IDA PMID:5336963; IEA

GO term: ribulokinase activity
Catalysis of the reaction: ATP + L(or D)-ribulose = ADP + L(or D)-ribulose 5-phosphate.
Identifier: GO:0008741
Synonyms: L-ribulokinase activity
Parent terms: is a phosphotransferase activity, alcohol group as acceptor; is a carbohydrate kinase activity
